NXPE1 (Homo sapiens): relations recorded in curated interaction databases

NXPE1 interacts with AHCYL1 (IntAct) [PMID 32814053]; CALR (IntAct) [PMID 32814053]; CDH1 (IntAct) [PMID 32814053]; DLST (IntAct) [PMID 32814053]; NEK7 (IntAct) [PMID 32814053].